# CRIK

Organism: Homo sapiens
Source: Harmonizome dataset Kinase Library Serine Threonine Kinome Atlas
Set type: kinase
Association: substrate-kinase associations from high-thorughput phosphoproteomics data
Measurement: protein phosphorylation by PSPA

citron rho-interacting serine/threonine kinase. This gene encodes a serine/threonine-protein kinase that functions in cell division. Together with the kinesin KIF14, this protein localizes to the central spindle and midbody, and functions to promote efficient cytokinesis. This protein is involved in central nervous system development. Polymorphisms in this gene are associated with bipolar disorder and risk for schizophrenia. Alternative splicing results in multiple transcript variants. [provided by RefSeq, Aug 2011] (NCBI Entrez Gene Database, 11113)

Genes (100):
KIF23 PPP1R1A PPP1R1C PPP1R1B HUWE1 ATXN7L2 CCPG1 KIAA1671 TRIM17 EMSY HEATR3 ZBTB44 TTN APTX CAAP1 MCOLN2 MKI67 IRS4 PPP1R8 PDE3A PDE3B SCAF1 ARHGAP11A WNK1 CTR9
WDR81 TCF20 THOC5 PBRM1 ZNF687 TBC1D1 PELI1 VASP ADRB1 LDB1 PLEKHA3 IWS1 CREBZF S1PR1 SUPT6H MYO3A RACGAP1 SEPTIN1 BAHD1 TRPS1 MVD SRSF2 PIGB DEPDC5 PIP5K1C
OBSCN PRKD2 PRKD3 RARA DAPK3 GPR15 MAP3K11 RARG PREX1 RFX5 SECISBP2L PRKD1 URI1 ATRX SORBS2 EXD2 ABLIM3 SMARCC1 PYGO2 ILDR1 CDCA7 KIAA1217 KCNN2 SKI CDR2L
ATOSB PPIP5K2 NELFA TWIST1 SETD2 TOP2A INTS3 LARP4B TBC1D4 UBE2O CDKN1A SLX9 EI24 SETD1A ALPK3 JMJD6 CLK2 KANK1 LRRFIP1 SUN2 ZNF212 NHS POU5F1 PPP1R12A BRCA1
